Set: ZMYND8
Species: Homo sapiens
Database: Harmonizome dataset Pathway Commons Protein-Protein Interactions
Description: zinc finger, MYND-type containing 8. The protein encoded by this gene is a receptor for activated C-kinase (RACK) protein. The encoded protein has been shown to bind in vitro to activated protein kinase C beta I. In addition, this protein is a cutaneous T-cell lymphoma-associated antigen. Finally, the protein contains a bromodomain and two zinc fingers, and is thought to be a transcriptional regulator. Multiple transcript variants encoding several different isoforms have been found for this gene. [provided by RefSeq, Jul 2008] (NCBI Entrez Gene Database, 23613)
Link: http://www.ncbi.nlm.nih.gov/gene/23613
Set type: interacting protein
Association: protein-protein associations from low-throughput or high-throughput protein-protein interaction data
Measurement: association by data aggregation

Genes (170):
ACADM, ADH5, ADNP, ARHGAP35, ARID1A, ARID4A, ARID4B, ARID5B, ARNT2, ATF7, ATN1, BBX, BCL11A, BCL11B, BCL6, BEND3, BRMS1, BRMS1L, CACNA1A, CDK2AP1, CDYL, CHD3, CHD4, CSMD1, CSNK1E,
CSNK2A1, CSNK2B, CTBP1, DDX6, DNAH9, DNTTIP1, DROSHA, E2F3, E2F6, EBF1, EHMT1, EHMT2, EIF2AK3, EIF4ENIF1, ELF1, EMSY, EPHB6, ERCC5, ESD, FHOD1, GATAD1, GATAD2A, GATAD2B, GSE1, HDAC1,
HDAC2, HDAC4, HDAC5, HDAC9, HDIP1, HECW2, HELZ2, HMG20A, HMG20B, HNF1A, HSF4, HTT, IDH2, IDI2, IKZF1, IKZF2, ING1, ING2, INTS1, INTS3, INTS5, INTS6, KDM1A, KDM2A, KDM5A,
KIF13B, KMT2B, KPNA1, KPNA3, KPNA4, KPNA6, LPAR2, LPAR4, LSM1, MAPK8IP3, MBD2, MBD3, MED23, MIDEAS, MIER1, MIER2, MIER3, MTA1, MTA2, MTA3, MTMR6, NCOR2, NKRF, OLA1, OSBPL1A,
PANX3, PARP12, PBXIP1, PCDH9, PFDN2, PFDN5, PFDN6, PHF12, PHF21A, PLPP3, POU2F3, PPARGC1A, PRKCB, PWWP2A, RB1, RBBP4, RBBP7, RCOR1, RCOR2, RCOR3, RERE, RREB1, SAE1, SAP130, SAP30,
SAP30L, SENP7, SIN3A, SIN3B, SINHCAF, SMARCA4, SMO, SOX2, SPEN, SPTLC2, SUDS3, SUMO1, SUMO2, SUMO3, SUPT4H1, TBL1XR1, TNFRSF8, TNRC18, TRAF3IP3, TRERF1, TRIB3, TRMT61A, UBC, USP7, UTP6,
VBP1, WDR35, WDR5, WNK4, WNT16, YY1, ZBTB2, ZBTB7A, ZFYVE9, ZMYM2, ZMYM3, ZNF217, ZNF443, ZNF512B, ZNF516, ZNF521, ZNF592, ZNF609, ZNF687, ZNF827
